# hair follicle outer root sheath hyperplasia

Organism: Mus musculus
Source: Mouse Genome Informatics, Mammalian Phenotype annotations of single-gene genotypes

increase in the number of normal cells in normal arrangement in the hair follicle outer root sheath, typically resulting in increased size

Genes whose perturbation gives this phenotype (4):
- Ctsl (cathepsin L): Ctsl<tm1Cptr>/Ctsl<tm1Cptr> PMID:11023992
- Aars1 (alanyl-tRNA synthetase 1): Aars1<sti>/Aars1<sti> PMID:16906134
- Bmp7 (bone morphogenetic protein 7): Bmp7<tm1.2Dgra>/Bmp7<tm1.2Dgra> PMID:19127565
- Dsg4 (desmoglein 4): Dsg4<lah>/Dsg4<lah> PMID:8752833

Identifier: MP:0010688
Synonyms: hair follicle epidermal root sheath hyperplasia; hyperplastic hair follicle outer root sheath
Parent terms: is a abnormal hair follicle outer root sheath morphology
